# pelvic fin

Organism: Danio rerio
Source: ZFIN single-gene phenotypes, by affected structure or process
Aspect: zebrafish anatomy

Paired fin located in the abdominal position of the body.

Genes whose perturbation gives this phenotype (14):
- gdf11 (growth differentiation factor 11): (mislocalised posteriorly) WT + MO2-gdf11 ZDB-PUB-100811-8
- vav2 (vav guanine nucleotide exchange factor 2): (hypoplastic) vav2<ty127/+> ZDB-PUB-970210-21; (has fewer parts of type lepidotrichium) vav2<ty127/+> ZDB-PUB-970210-21; (decreased size) vav2<ty127/+> ZDB-PUB-970108-4
- unm_dhi862: (increased length) unm_dhi862<dhi862Tg/+> ZDB-PUB-991102-1
- unm_t31148: (asymmetrical) unm_t31148<t31148> (TU) ZDB-PUB-060606-1
- col1a1a (collagen, type I, alpha 1a): (kinked) col1a1a<dc124/+> ZDB-PUB-170508-2; (atrophied) col1a1a<dc124/+> ZDB-PUB-170508-2
- kcnk5b (potassium two pore domain channel subfamily K member 5b): (increased length) kcnk5b<ty86d/+> ZDB-PUB-970210-21
- hhip (hedgehog interacting protein): (has extra parts of type lepidotrichium) hhip<tc256d/tc256d> ZDB-PUB-970210-21
- sub: (absent) sub<tq289a/tq289a> ZDB-PUB-970210-21; (absent) sub<tq289a/tq289a> ZDB-PUB-970108-4; (decreased size) sub<tq289a/tq289a> ZDB-PUB-970210-21; 2 more
- kremen1 (kringle containing transmembrane protein 1): (decreased size) krm<tc227d/tc227d> ZDB-PUB-970210-21; (hypoplastic) krm<tc227d/tc227d> ZDB-PUB-970210-21
- lof: (increased length) lof<dt2/+> ZDB-PUB-970210-21
- dll4 (delta like canonical Notch ligand 4): (deformed) dll4<dmh33/+> ZDB-PUB-170825-12; (deformed) dll4<dmh20/+> ZDB-PUB-170825-12; (deformed) dll4<dmh34/+> ZDB-PUB-170825-12; 1 more
- tbx4 (T-box transcription factor 4): (absent) WT + CRISPR2-tbx4 ZDB-PUB-161216-11; (absent) tbx4<mq6/mq6> ZDB-PUB-110316-23; (absent) WT + CRISPR1-tbx4 ZDB-PUB-161216-11
- edar (ectodysplasin A receptor): (absent) edar<te370f/te370f> ZDB-PUB-970210-21
- bmp1a (bone morphogenetic protein 1a): (decreased size) bmp1a<tp34/tp34> ZDB-PUB-970210-21; (decreased size) bmp1a<tf5/tf5> ZDB-PUB-970210-21; (decreased size) bmp1a<tm317a/tm317a> ZDB-PUB-970210-21; 4 more

Further genes annotated to more specific terms (2):
met, rspo2

Identifier: ZFA:0001184
Synonyms: pelvic fins
Parent terms: is a paired fin
Child terms with annotated genes: pelvic fin musculature (2); pelvic fin skeleton (4)
